Organism: Homo sapiens
Source: Probes & Drugs

Targets (12):
- ALDH1A1 (aldehyde dehydrogenase 1 family member A1): biochemical pActivity 5.05
- LMNA (lamin A/C): biochemical pActivity 4.5
- NFKB1 (nuclear factor kappa B subunit 1): biochemical pActivity 5.64
- NFKB2 (nuclear factor kappa B subunit 2): biochemical pActivity 5.64
- NPC1 (NPC intracellular cholesterol transporter 1): biochemical pActivity 5.55
- PHKA2 (phosphorylase kinase regulatory subunit alpha 2): biochemical pActivity 4.8
- RAB9A (RAB9A, member RAS oncogene family): biochemical pActivity 6.1
- RELA (RELA proto-oncogene, NF-kB subunit): biochemical pActivity 5.64
- RORC (RAR related orphan receptor C): biochemical pActivity 4.72
- SKN-1: biochemical pActivity 4.91
- SMN1 (survival of motor neuron 1, telomeric): biochemical pActivity 4.9
- TP53 (tumor protein p53): biochemical pActivity 5.0

Compound: WAY-310318
